microRNA set: GAUAUCA
Species: Homo sapiens
Database: miEAA, miRBase Seed family mature

microRNAs (1):
hsa-miR-144-5p
